# Entpd7

Organism: Mus musculus
Source: miEAA, miRTarBase mature

microRNAs (6):
mmu-miR-124-3p, mmu-miR-149-5p, mmu-miR-17-5p, mmu-miR-19b-3p, mmu-miR-26a-5p, mmu-miR-758-3p
